# Slow-growing nails

Organism: Homo sapiens
Source: Human Phenotype Ontology gene annotations

Nails whose growth is slower than normal.

Genes with this phenotype in their diseases (3):
- CELSR1 (cadherin EGF LAG seven-pass G-type receptor 1): yellow nail syndrome (OMIM:153300)
- GJB6 (gap junction protein beta 6): Hidrotic ectodermal dysplasia (ORPHA:189, occasional)
- ITPR3 (inositol 1,4,5-trisphosphate receptor type 3): immunodeficiency 133 (OMIM:621254, 1/2)

Identifier: HP:0008383
Parent terms: is a Abnormal nail growth
